Organism: Homo sapiens
Source: Enrichr library COMPARTMENTS Curated 2025
Set type: proteins located in a subcellular compartment
Resource: https://compartments.jensenlab.org/Search

Genes (271):
ABCC8, ABCC9, ABHD6, ACVR1, ACVR1B, ACVR1C, ACVR2A, ACVR2B, ACVRL1, AKAP9, AKR1C1, ATP12A, ATP1A2, ATP1A3, ATP1A4, ATP1B1, ATP1B2, ATP1B3, ATP4A, ATP4B, BIRC2, BMP2, C5, C8A, C8B,
C8G, CACNG2, CACNG3, CACNG4, CACNG5, CACNG7, CACNG8, CALCR, CALCRL, CD40, CHRFAM7A, CHRNA1, CHRNA2, CHRNA3, CHRNA4, CHRNA5, CHRNA6, CHRNA9, CHRNB1, CHRNB2, CHRNB3, CHRNB4, CHRND, CHRNE, CHRNG,
CHUK, CNIH2, CNIH3, CNTFR, CNTNAP2, COL13A1, CSF2, CSF2RA, CSF2RB, CXCL10, CYBA, CYBB, DIABLO, DPP10, DPP6, DRD1, DRD2, DUOX1, DUOX2, EMILIN1, FLNA, FXYD1, FXYD2, FXYD4, GABBR1,
GABBR2, GLRA3, GLRB, GP1BA, GP1BB, GP5, GP9, GPR156, GPRIN1, GRIA1, GRIA2, GRIA3, GRIA4, GRID2, GRIK1, GRIK3, GRIK4, GRIK5, GRIN2A, GRIN2B, GRIN2C, GRIN2D, GRIN3A, GRIN3B, GRM1,
HCN1, HCN2, HCN3, HCN4, HJV, HTRA2, IFNL1, IFNLR1, IGF1R, IKBKB, IL10RB, IL12RB1, IL13RA1, IL18R1, IL18RAP, IL23R, IL2RA, IL2RB, IL6, IL6R, IL6ST, INSR, INSRR, IRS1, ITGA1,
ITGA10, ITGA11, ITGA2, ITGA2B, ITGA3, ITGA4, ITGA5, ITGA6, ITGA7, ITGA8, ITGA9, ITGAD, ITGAE, ITGAL, ITGAM, ITGAV, ITGAX, ITGB1, ITGB2, ITGB3, ITGB4, ITGB5, ITGB6, ITGB7, ITGB8,
ITGBL1, JAK2, JAML, KCNA1, KCNA10, KCNA2, KCNA3, KCNA4, KCNA5, KCNA6, KCNA7, KCNAB1, KCNAB2, KCNAB3, KCNB1, KCNB2, KCNC1, KCNC2, KCNC3, KCNC4, KCND1, KCND2, KCND3, KCNE1, KCNE2,
KCNE3, KCNE4, KCNE5, KCNF1, KCNG1, KCNG2, KCNG3, KCNG4, KCNH1, KCNH2, KCNH4, KCNH5, KCNIP1, KCNIP2, KCNIP3, KCNIP4, KCNJ11, KCNJ14, KCNJ16, KCNJ2, KCNJ3, KCNJ4, KCNJ5, KCNJ6, KCNJ8,
KCNK1, KCNK6, KCNMA1, KCNMB1, KCNMB3, KCNMB4, KCNN1, KCNN4, KCNQ1, KCNQ2, KCNQ3, KCNQ4, KCNQ5, KCNS1, KCNS2, KCNS3, KCNV1, KCNV2, LLGL1, LOC102723532, LRRC26, LRRC38, LRRC52, LRRC55, NCF1,
NCF2, NCF4, NCOA3, NOX1, NOX3, NOX4, NOX5, NOXA1, NOXO1, OLFM2, OSMR, PSMA7, PTK2B, RAC2, RAMP1, RAMP2, RAMP3, RNASE1, RNF31, SCN10A, SCN11A, SCN1A, SCN1B, SCN2A, SCN2B,
SCN3A, SCN3B, SCN4A, SCN4B, SCN5A, SCN7A, SCN8A, SCN9A, SDCBP, SHISA6, SHISA8, SHISA9, STXBP5, TANK, TGFBR1, TRAF3, TRAF5, TRAF6, TYK2, VWC2, VWC2L

Set: INTEGRAL COMPONENT OF PLASMA MEMBRANE
